GO term: bHLH transcription factor binding
Species: Homo sapiens
Database: Gene Ontology annotations
Description: Binding to a basic Helix-Loop-Helix (bHLH) superfamily of transcription factors, important regulatory components in transcriptional networks of many developmental pathways.
Identifier: GO:0043425
Parent terms: is a DNA-binding transcription factor binding
Child terms with annotated genes: MRF binding (5)
Aspect: molecular function
Evidence codes: IEA electronic annotation; IPI physical interaction; ISS sequence or structural similarity

Genes annotated directly (21):
- ASCL1 (achaete-scute family bHLH transcription factor 1): enables, IPI with TCF4 PMID:10903890; IPI with TCF3 PMID:11940670
- BHLHE40 (basic helix-loop-helix family member e40): enables, IPI with UniProtKB:Q9WTL8 PMID:12397359; IPI with BHLHE41 PMID:15193144; IPI with UniProtKB:Q9WTL8 PMID:15193144
- BHLHE41 (basic helix-loop-helix family member e41): enables, IPI with BHLHE40 PMID:15193144; ISS; IEA
- FHL2 (four and a half LIM domains 2): enables, ISS; IEA
- FIGLA (folliculogenesis specific bHLH transcription factor): enables, IPI with TCF3 PMID:15044608
- FOXH1 (forkhead box H1): enables, IPI with TCF3 (occurs in embryonic stem cell; occurs in endoderm) PMID:21828274; IPI with TCF12 (occurs in embryonic stem cell; occurs in endoderm) PMID:21828274
- HAND1 (heart and neural crest derivatives expressed 1): enables, IPI with TCF3 PMID:11802795; IPI with TCF12 PMID:11802795; IEA
- ISL1 (ISL LIM homeobox 1): enables, IPI with NEUROD1 PMID:16321656
- LMO2 (LIM domain only 2): enables, IPI with NHLH2 PMID:16314316
- MAP3K10 (mitogen-activated protein kinase kinase kinase 10): enables, IPI with TCF3 PMID:19801649
- PSMD9 (proteasome 26S subunit, non-ATPase 9): enables, ISS PMID:10567574
- SCX (scleraxis bHLH transcription factor): enables, IPI with TCF3 PMID:10775504
- SIRT1 (sirtuin 1): enables, IPI with HES1 PMID:12535671; IPI with HEY2 PMID:12535671; IPI with MYC PMID:21807113
- SMAD3 (SMAD family member 3): enables, IPI with TCF12 (occurs in embryonic stem cell) PMID:21828274
- SP1 (Sp1 transcription factor): enables, ISS
- TCF12 (transcription factor 12): enables, IPI with HAND1 PMID:11802795; IPI with TCF3 (occurs in embryonic stem cell) PMID:21828274
- TCF21 (transcription factor 21): enables, IPI with TCF3 PMID:12493738; ISS; IEA
- TCF3 (transcription factor 3): enables, IPI with NEUROD1 PMID:10545951; IPI with TWIST1 PMID:10749989; IPI with SCX PMID:10775504; IPI with HAND1 PMID:11802795; 1 more
- TWIST1 (twist family bHLH transcription factor 1): enables, IPI with TCF3 PMID:10749989; IEA
- USF1 (upstream transcription factor 1): enables, IPI with USF2 PMID:8576131
- USF2 (upstream transcription factor 2, c-fos interacting): enables, IPI with USF1 PMID:8576131

Genes annotated directly: enables, IEA (7):
ASCL2 ID3 IKZF4 MYOD1 NCAPG2 SOX9 TCF15

Further genes annotated to more specific terms (3):
- CREBBP (CREB binding lysine acetyltransferase)
- KDM1A (lysine demethylase 1A)
- KLF5 (KLF transcription factor 5)
